Organism: Mus musculus
Source: Mouse Genome Informatics, Mammalian Phenotype annotations of single-gene genotypes

Genes whose perturbation gives this phenotype (3):
- P2ry13 (purinergic receptor P2Y, G-protein coupled 13): P2ry13<tm1Dgen>/P2ry13<tm1Dgen> PMID:20817122
- Pnlip (pancreatic lipase): Pnlip<tm1Dyh>/Pnlip<tm1Dyh> PMID:12915407
- Slc51a (solute carrier family 51, alpha subunit): Slc51a<tm1Pda>/Slc51a<tm1Pda> PMID:18292224

Phenotype: increased feces cholesterol level
elevated amount in the feces of the principal sterol of vertebrates and the precursor of many steroids, including bile acids and steroid hormones
Identifier: MP:0014480
Synonyms: increased faeces cholesterol amount; increased feces cholesterol content
Parent terms: is a increased cholesterol level; is a abnormal feces cholesterol level
